KIFC1 (Homo sapiens): relations recorded in curated interaction databases

KIFC1 interacts with APP (BioGRID) [PMID 21832049]; AR (IntAct/BioGRID) [PMID 33640491]; ARPC2 (BioGRID) [PMID 35271311]; ASPM (IntAct) [PMID 28436967]; ATG16L1 (BioGRID) [PMID 33961781]; BAG1 (BioGRID) [PMID 26344197]; BIRC3 (BioGRID) [PMID 30948266]; BRCA1 (IntAct/BioGRID) [PMID 26831064, 29656893]; CBX3 (BioGRID) [PMID 34079125]; CCDC8 (BioGRID) [PMID 24711643]; CCNF (BioGRID) [PMID 33729478]; CCT8L2 (BioGRID) [PMID 33961781]; CDC34 (BioGRID) [PMID 29564676]; CEBPZ (BioGRID) [PMID 24981860]; CENPA (BioGRID) [PMID 34079125]; CIC (BioGRID) [PMID 29844126]; COIL (BioGRID) [PMID 34079125]; CXXC1 (BioGRID) [PMID 18082152]; DDRGK1 (BioGRID) [PMID 32160526, 32807901]; DYNC2LI1 (BioGRID) [PMID 35271311]; DYRK2 (IntAct/BioGRID) [PMID 32707033]; EEF1AKMT3 (BioGRID) [PMID 33961781]; EP300 (BioGRID) [PMID 33742100]; EPS15L1 (BioGRID) [PMID 33961781]; ESR1 (IntAct/BioGRID) [PMID 31527615].
KIFC1 interacts with FEV (IntAct/BioGRID) [PMID 35140242]; FZR1 (BioGRID) [PMID 33306668]; GNL2 (BioGRID) [PMID 24981860]; H2BC10 (IntAct/BioGRID) [PMID 25281560, 34079125]; H2BC4 (IntAct/BioGRID) [PMID 25281560, 34079125]; H2BC6 (IntAct/BioGRID) [PMID 25281560, 34079125]; H2BC7 (IntAct/BioGRID) [PMID 25281560, 34079125]; H2BC8 (IntAct/BioGRID) [PMID 25281560, 34079125]; H3-3A (BioGRID) [PMID 36089195]; H3-3B (BioGRID) [PMID 36089195]; H3C1 (IntAct/BioGRID) [PMID 25281560, 29568061, 34079125, 36089195]; H3C10 (IntAct/BioGRID) [PMID 25281560, 29568061, 34079125, 36089195]; H3C11 (IntAct/BioGRID) [PMID 25281560, 29568061, 34079125, 36089195]; H3C12 (IntAct/BioGRID) [PMID 25281560, 29568061, 34079125, 36089195]; H3C2 (IntAct/BioGRID) [PMID 25281560, 29568061, 34079125, 36089195]; H3C3 (IntAct/BioGRID) [PMID 25281560, 29568061, 34079125, 36089195]; H3C4 (IntAct/BioGRID) [PMID 25281560, 29568061, 34079125, 36089195]; H3C6 (IntAct/BioGRID) [PMID 25281560, 29568061, 34079125, 36089195]; H3C7 (IntAct/BioGRID) [PMID 25281560, 29568061, 34079125, 36089195]; H3C8 (IntAct/BioGRID) [PMID 25281560, 29568061, 34079125, 36089195]; HNRNPCL2 (BioGRID) [PMID 33961781]; HTRA4 (IntAct/BioGRID) [PMID 31470122]; JUN (IntAct) [PMID 25609649]; KCNK3 (IntAct) [PMID 36012204]; KLF8 (IntAct/BioGRID) [PMID 35140242].
KIFC1 interacts with KPNA2 (BioGRID) [PMID 31434716, 33961781, 35271311]; KPNB1 (IntAct/BioGRID) [PMID 26496610, 35271311]; KRR1 (BioGRID) [PMID 24981860]; MAPT (IntAct) [PMID 26269332]; MINDY3 (IntAct/BioGRID) [PMID 26186194, 28514442, 33961781]; MPG (BioGRID) [PMID 26344197]; MRPS10 (BioGRID) [PMID 24981860]; MYC (BioGRID) [PMID 36424410]; MYCN (BioGRID) [PMID 35013218]; NKRF (BioGRID) [PMID 30217970]; NUP153 (IntAct/BioGRID) [PMID 26496610, 35271311]; NUP50 (IntAct/BioGRID) [PMID 26186194, 28514442, 33961781, 34079125]; NUSAP1 (BioGRID) [PMID 24981860]; PARD6B (IntAct/BioGRID) [PMID 26496610]; PARP1 (BioGRID) [PMID 34079125, 35013556]; PHLPP1 (BioGRID) [PMID 33397691]; PLEC (IntAct/BioGRID) [PMID 30021884]; PLEKHA4 (BioGRID) [PMID 31091453]; PLEKHM1 (BioGRID) [PMID 27777970]; POLR1G (BioGRID) [PMID 34079125]; PPAN (BioGRID) [PMID 24981860]; PRKN (BioGRID) [PMID 35509820]; RALBP1 (IntAct/BioGRID) [PMID 28514442, 33961781]; RAN (BioGRID) [PMID 35271311]; RBM28 (BioGRID) [PMID 24981860].
KIFC1 interacts with REPIN1 (BioGRID) [PMID 24981860]; REXO4 (BioGRID) [PMID 24981860]; RGPD1 (BioGRID) [PMID 33961781]; RGPD2 (BioGRID) [PMID 33961781]; RNF169 (IntAct) [PMID 21252943]; RPL35 (BioGRID) [PMID 24981860]; RPS6 (BioGRID) [PMID 34079125]; RRP12 (BioGRID) [PMID 24981860]; SET (IntAct/BioGRID) [PMID 24981860]; SOX15 (IntAct/BioGRID) [PMID 35140242]; STK10 (BioGRID) [PMID 26344197]; TEAD1 (IntAct/BioGRID) [PMID 35140242]; TERF2IP (BioGRID) [PMID 34079125]; TFAM (BioGRID) [PMID 24981860]; TNPO1 (BioGRID) [PMID 35271311]; TRIM67 (BioGRID) [PMID 36215168]; TRIM8 (BioGRID) [PMID 31904480]; TRMT10C (IntAct) [PMID 18984158]; TSPYL1 (BioGRID) [PMID 24981860]; U2AF2 (BioGRID) [PMID 26641092]; UBXN7 (BioGRID) [PMID 26389662]; WDR46 (BioGRID) [PMID 24981860]; WWP2 (BioGRID) [PMID 31048545]; ZNF330 (BioGRID) [PMID 34079125]; ZRANB1 (BioGRID) [PMID 35944360].